# TG(20:1(11Z)/20:4(8Z,11Z,14Z,17Z)/20:1(11Z))

Organism: Homo sapiens
Source: Harmonizome dataset HMDB Metabolites of Enzymes
Set type: metabolite
Association: protein-metabolite associations by manual literature curation
Measurement: association by literature curation

Genes (34):
APOA1, APOA4, APOA5, APOB, APOC3, APOE, CD36, CEL, CES1, CETP, CPT1A, CPT1B, CPT2, DGAT1, DGAT2, LIPA, LIPC, LIPE, LIPF, LIPG, LPL, MGLL, MOGAT1, MOGAT2, MOGAT3,
MTTP, P4HB, PLB1, PNLIP, PNLIPRP1, PNLIPRP2, PNPLA3, PNPLA4, SLC27A1

Link: http://www.hmdb.ca/metabolites/HMDB50775
